coated vesicle
Rattus norvegicus, Gene Ontology annotations

Small membrane-bounded organelle formed by pinching off of a coated region of membrane. Some coats are made of clathrin, whereas others are made from other proteins.

Identifier: GO:0030135
Parent terms: is a cytoplasmic vesicle
Child terms with annotated genes: COPII-coated ER to Golgi transport vesicle (57); clathrin-coated vesicle (160); COPI-coated vesicle (34); coated vesicle membrane (116)
Aspect: cellular component
Evidence codes: IDA direct assay; ISO sequence orthology

Genes annotated directly (3):
- Hspd1 (heat shock protein family D (Hsp60) member 1): located in, ISO
- Cubn (cubilin): located in, IDA PMID:14576052
- Slc28a2 (solute carrier family 28 member 2): located in, IDA (part of neuron; part of striatum) PMID:22001157

Further genes annotated to more specific terms (244):
Pcsk9, Copa, Apold1, Ap2a1, Copz2, Tmed1, Pdcd6, Adcy8, Sec31a, Synrg, Copb1, Tf, Atp6v0e2, Pheta2, Ston1, Tepsin, Rab8b, Cltc, Gopc, Pi4k2a, Epn1, Ccdc88a, Gak, Srebf2, Ccdc158,
Rab35, Golga2, Necap1, Atp6v1b2, Ap2s1, Actr1a, Smn1, Clint1, Pef1, Dennd1c, Vma12, Pheta1, Ttpal, Vti1a, Atp7a, Cope, Atp6v1c1, Atp6ap1l, Tex261, Tmed2, Vps11, Plekha3, Arc, Myo6, Yif1a,
Atp6v1d, Rab27a, Sec31b, Dennd1a, Ap1b1, Tnk2, Sar1a, Rgs19, Tmed11, Numb, Atp6v1h, Dbnl, Spg21, Dnm2, Gosr2, Hip1r, Clrn1, Kdelr2, Necap2, Epn2, Scap, Vwf, Arcn1, Tgoln2, Scyl1,
Ap1m2, Slc18a3, Tbc1d24, Sec23ip, App, Ecpas, Ston2, Dtnbp1, Abcb4, Atp6ap1, Bnip1, Rassf9, Pacs1, Rab14, Cideb, Copg1, Arf1, Ngfr, Sec24d, Yipf6, Sar1b, Aftph, Sec23b, Atp6v0a1, Atp6v0c,
Sec13, Ap1g1, Slc30a5, Ap3b1, Slc5a7, Cracr2a, Clvs1, Vma21, Picalm, Igf2r, Dnajc6, Ap4b1, Surf4, Rab12, Nrgn, Lmbrd1, Furin, Dvl1, Eps15, Lman2, Copg2, Aqp2, Bcap31, Gpr107, Cemip,
Heatr5b, Ap2a2, Hip1, Steap2, Ctla4, Rab13, Fcho2, Dvl2, Tmed3, Syt11, Vps16, Scyl2, Btbd8, Clvs2, Use1, Srebf1, Copb2, Sec23a, Dnm1, Sgip1, Ap1s2, Vps33a, Sec16a, Epn3, Rab8a,
Vamp3, Hax1, Ap1g2, Lman2l, Lman1, Scamp1, Snx3, Astn2, Tmed9, Fcho1, AC105531.1, Vamp2, Cltb, Atp6v1f, Yipf5, Gga2, Snx9, Slc2a4, Sec22b, Pik3c2a, Dab2, Heatr5a, Edn1, Rnf216, Tbc1d5,
Clta, Sh3bp4, Tmed7, Lrp1, Rab27b, Gnas, Mall, Sort1, Yif1b, Pacsin1, Vps41, Tmed5, Tmed10, Unc13d, Golga5, Ap1s1, Kdelr1, Uso1, Copz1, Dipk2a, Tmed6, Atp6v1e1, Myo1e, Htt, Aak1,
Plekhj1, Inpp5f, Tmed4, Cpne6, Ocrl, Vangl2, Ap3b2, Atp6ap2, Atp6v0b, Ergic2, Cnih4, Sec24a, Gas7, Adam10, Atp6v0d1, Snx18, Clba1, Ap1m1, Lyz2, Ap1s3, Ap2m1, Atp6v1a, Reep6, Mycbpap, Ap2b1,
Sec24b, AABR07071244.1, Vti1b, Sec24c, Snap91, Sec16b, Vma22, Ece1, Plcg1, Kdelr3, Wipi1, Slc30a3, Stx17, Klhl12, Tyrp1, Dennd1b, Vps33b, Lman1l, Ergic3
